GO term: termination of signal transduction
Species: Mus musculus
Database: Gene Ontology annotations
Description: The signaling process in which signal transduction is brought to an end rather than being reversibly modulated.
Identifier: GO:0023021
Parent terms: is a negative regulation of signal transduction
Child terms with annotated genes: termination of G protein-coupled receptor signaling pathway (1)
Aspect: biological process
Evidence codes: IEA electronic annotation; ISO sequence orthology

Genes annotated directly (3):
- Prkcd (protein kinase C, delta): involved in, IEA; ISO
- Smpd1 (sphingomyelin phosphodiesterase 1, acid lysosomal): involved in, IEA; ISO
- Gba1 (glucosylceramidase beta 1): involved in, IEA; ISO

Further genes annotated to more specific terms (1):
- Rgs12 (regulator of G-protein signaling 12)
